regulation of protein lipidation (GO:1903059)
Mus musculus, miEAA, GO Annotations indirect mature

microRNAs (11):
mmu-miR-149-5p mmu-miR-17-5p mmu-miR-26a-5p mmu-miR-297a-5p mmu-miR-301b-3p mmu-miR-3058-5p mmu-miR-3064-3p mmu-miR-324-3p mmu-miR-541-5p mmu-miR-665-3p mmu-miR-693-5p
